microRNA set: mir-491
Organism: Homo sapiens
Source: miEAA, miRBase Family precursor

microRNAs (1):
- hsa-mir-491
